# Tonsil-L1-CD4 T

Organism: Homo sapiens
Source: Enrichr library Azimuth 2023
Set type: marker genes of a cell type
Resource: https://azimuth.hubmapconsortium.org/

Genes (9):
- CD40LG (CD40 ligand)
- CTLA4 (cytotoxic T-lymphocyte associated protein 4)
- DRAIC (downregulated RNA in cancer, inhibitor of cell invasion and migration)
- GNG4 (G protein subunit gamma 4)
- ICA1 (islet cell autoantigen 1)
- ICOS (inducible T cell costimulator)
- IL21 (interleukin 21)
- KSR2 (kinase suppressor of ras 2)
- PDCD1 (programmed cell death 1)
